Curated Gene Ontology annotations of one organism
Evidence codes: EXP inferred from experiment

extracellular region (cellular component, GO:0005576)
- P0DW97 (Snake venom vascular endothelial growth factor toxin): located in, EXP PMID:17852405

Organism: Daboia palaestinae
